Factor: NEIL1 (nei like DNA glycosylase 1)
Species: Homo sapiens
Database: ChIP-Atlas target genes
Method: ChIP-seq peaks within 1 kb of the transcription start site, averaged over public experiments; at most 1,000 genes are listed

Genes ranked by mean peak score (44):
- CYP4F11 (cytochrome P450 family 4 subfamily F member 11)
- HGC6.3 (uncharacterized LOC100128124)
- GPR35 (G protein-coupled receptor 35)
- ZBTB45 (zinc finger and BTB domain containing 45)
- USP17L5 (ubiquitin specific peptidase 17 like family member 5)
- USP17L30 (ubiquitin specific peptidase 17 like family member 30)
- USP17L29 (ubiquitin specific peptidase 17 like family member 29)
- USP17L28 (ubiquitin specific peptidase 17 like family member 28)
- USP17L27 (ubiquitin specific peptidase 17 like family member 27)
- USP17L26 (ubiquitin specific peptidase 17 like family member 26)
- USP17L25 (ubiquitin specific peptidase 17 like family member 25)
- USP17L24 (ubiquitin specific peptidase 17 like family member 24)
- ERRFI1 (ERBB receptor feedback inhibitor 1)
- HYAL1 (hyaluronidase 1)
- CNBP (CCHC-type zinc finger nucleic acid binding protein)
- DAZAP1 (DAZ associated protein 1)
- ADNP (activity dependent neuroprotector homeobox)
- HNRNPUL1 (heterogeneous nuclear ribonucleoprotein U like 1)
- ATXN2L (ataxin 2 like)
- SPATC1L (spermatogenesis and centriole associated 1 like)
- EIF5A (eukaryotic translation initiation factor 5A)
- DBNDD1 (dysbindin domain containing 1)
- ARHGDIA (Rho GDP dissociation inhibitor alpha)
- SFPQ (splicing factor proline and glutamine rich)
- MARS1 (methionyl-tRNA synthetase 1)
- ARHGAP9 (Rho GTPase activating protein 9)
- TPSD1 (tryptase delta 1)
- PPP4R3A (protein phosphatase 4 regulatory subunit 3A)
- XPO1 (exportin 1)
- SLC39A4 (solute carrier family 39 member 4)
- NFE2L2 (NFE2 like bZIP transcription factor 2)
- CHAC1 (ChaC glutathione specific gamma-glutamylcyclotransferase 1)
- CBX3 (chromobox 3)
- CYP27C1 (cytochrome P450 family 27 subfamily C member 1)
- SOCS6 (suppressor of cytokine signaling 6)
- RAD23B (RAD23 nucleotide excision repair protein B)
- TRIB3 (tribbles pseudokinase 3)
- HRC (histidine rich calcium binding protein)
- HMGA2 (high mobility group AT-hook 2)
- RPS19 (ribosomal protein S19)
- SRSF1 (serine and arginine rich splicing factor 1)
- HSPA9 (heat shock protein family A (Hsp70) member 9)
- YBX3 (Y-box binding protein 3)
- GARS1 (glycyl-tRNA synthetase 1)
